Factor: mod(mdg4) (modifier of mdg4)
Organism: Drosophila melanogaster
Source: GTRD 18.06 (part 1 of 2)
Method: at least one ChIP-seq meta-cluster of the factor in the promoter, -1000 to +100 bp from the transcription start site

Bound genes (4647):
ox, omd, CG5493, Pof, SpdS, Ih, p38b, tud, Mapmodulin, CG15629, mtgo, PCB, tRNA:Asp-GTC-1-4, CG13743, mir-4978, CG10031, lbl, CG7656, tRNA:Trp-CCA-2-4, Akr1B, CG9920, CG31038, Taz, mub, CG1764,
wun, Lapsyn, TP53INP, ERR, CG13501, Trf4-1, pyd3, CG31637, Shrm, snRNA:7SKa, FBgn0019643, Sap-r, CG2811, CG31224, CG30046, lncRNA:CR30055, Arf1, Syt1, jumu, Vha68-2, dnc, CG8870, TfIIS, Task6, CG31075,
lncRNA:CR44471, CG13380, alpha-Man-IIb, CAHbeta, cona, CG13928, mir-4968, CG31223, NaPi-III, asRNA:CR43957, CG4751, Exn, CG3430, CG7900, CG33947, CG4459, snoRNA:Me18S-C1096, Dph2, olf186-M, sky, Vps4, Sgf29, lncRNA:CR45938, Rm62, Pitslre,
Pex19, IFT57, Kif3C, Obp99b, eag, lncRNA:CR45583, Zip99C, Dlic, csw, ND-PDSW, CG8010, Scm, Dgat2, mia, CG31436, CG31388, CG42337, Andorra, Best1, CG34370, CG17375, otp, Br140, wap, Klp98A,
dsx-c73A, CG6685, mthl1, FBgn0033075, CG12290, CG11134, Sox21b, EndoA, Rh3, CG17224, CG33090, Csk, CG13896, RpS11, RpL28, dock, CG6885, cib, shn, PhKgamma, lncRNA:CR43644, lncRNA:CR44933, CG16711, Nup93-1, mir-280,
dpr8, CG7564, wech, mir-305, CG15073, Sec61alpha, lncRNA:CR45571, CG14853, GlcAT-S, CG2065, Gbp1, CG43210, CG14495, wdb, CG11825, lncRNA:CR44758, Lsp1alpha, ITP, Fib, TTLL15, CG34232, mnd, Pde6, tRNA:Ala-AGC-2-11, Spn43Aa,
CG9107, Ehbp1, Rpp20, lncRNA:CR43686, Mfe2, lncRNA:CR40172, tej, tRNA:Ser-AGA-2-4, sicily, CG3420, TTLL12, CG34355, COX7AL2, Atg9, CG15025, Xrcc2, Liprin-gamma, Jarid2, lncRNA:CR45681, Sema5c, CG2991, ro, Lrp4, lncRNA:CR44652, FASN1,
CG31821, CG17778, CG4199, CG6310, CG11362, puf, CG13609, CG8611, CG3663, CG5805, dlg1, Mcad, CG17746, robo2, dpr18, l(2)37Cd, f, Tl, Prps, CG10431, DAAM, CG6345, bmm, CG14767, nonA-l,
snoRNA:Psi28S-3327a, unc-4, mir-4949, CG45080, asRNA:CR42547, Polr2F, Rph, CG13244, eIF1, Nadk2, Ndae1, CG12477, lute, UQCR-Q, Gad1, eEF2, Pi3K68D, CG42495, Ptth, Spase12, Aldh, tRNA:Lys-TTT-2-2, CG11426, CG5386, mthl5,
Nulp1, Rdh1, asRNA:CR45891, px, shep, Drgx, Sgs3, ThrRS, TfIIA-S, RasGAP1, SelR, stg, Tig, acs, Vha13, Ide, fax, RpL34b, lncRNA:CR46036, Rab23, smid, NijB, CG15814, ed, kibra,
sn, CG3902, ey, CG3225, CG12920, tRNA:Gln-CTG-3-1, dgo, RacGAP84C, IntS11, CG33932, lncRNA:CR44662, lncRNA:CR45381, CG11788, CG3829, CG32032, Ns1, dgt1, lncRNA:CR45035, CG9664, Rlip, bark, lectin-22C, plum, asRNA:CR44724, FBgn0285962,
lncRNA:CR44444, mRpS21, Myb, tRNA:Leu-TAA-2-1, Nuak, pre-mod(mdg4)-N, BHD, nes, SecS, CG3770, l(3)L1231, Galphai, lncRNA:CR44302, CG45100, CG43886, ago, LysB, RpL10Ab, CG6424, CG9577, lncRNA:CR45340, CG30076, mam, CG12744, Kr-h1,
mei-W68, tRNA:Tyr-GTA-1-8, Spn28Db, spz6, mats, CG6426, CG5510, CG42260, CG33269, GstT3, CG4186, CG34159, MESR3, lncRNA:CR44317, tRNA:Ile-AAT-1-3, Hex-A, Pus1, mir-4910, swi2, lncRNA:CR44938, RpS30, roq, lncRNA:CR44288, CG5359, CG10353,
DIP2, CG4022, MED19, Pvf3, haf, lncRNA:CR45557, CG13339, tun, Bet3, CG9706, Reck, CG6357, CG5455, CG10321, l(3)mbn, ND-15, Hsp26, Hsc70-4, jigr1, tapas, tRNA:Arg-TCT-1-1, Calr, Oli, Daxx, GstE3,
CG5439, mtm, mtd, Claspin, mir-14, dhd, Camp, thw, FBgn0265434, tRNA:Phe-GAA-1-4, CG15514, dbo, CG42832, RpS15, RpS21, beat-IIIc, EndoB, Sarm, fz, btd, Plp, c12.1, CG34280, Fili, CG4269,
CG4297, goe, Ppa, mamo, Dgk, snoRNA:229, CG5989, chinmo, Cerk, opa, CycA, CG6330, lncRNA:CR33963, lncRNA:CR45421, asRNA:CR45209, l(2)k09022, lncRNA:CR44760, CG13837, lncRNA:CR43857, hiw, Fic, Esyt2, Chchd2, pcs, tau,
scaf, Grip, Pif1, p23, pbl, lncRNA:CR45991, CG10344, loco, beat-Ia, Coprox, bab2, E(spl)m3-HLH, asRNA:CR45623, CG33228, CG42353, Trim9, PGRP-LA, CG7460, Duba, CG3505, Sod3, AP-2sigma, mael, Pabp2, CG10332,
CG15117, cic, mir-986, D19B, Bet1, pain, cad, PheRS-m, CG32440, CG11593, snRNA:U7, mRpL48, FBgn0029899, CG8173, Hipk, egr, ReepA, CG7420, coro, CG4935, Nmda1, Atxn7, lmgB, lncRNA:CR45627, CG4267,
CG7655, cdi, CG3097, bnl, Gfat2, CG6726, BCAS2, CG15465, CG6333, rdog, Idgf2, CG18599, snoRNA:Me28S-U3344a, asRNA:CR43889, CG30283, spi, ng2, wuho, Pde11, GstE1, twe, PTP-ER, FBgn0265180, kmr, scf,
CG7492, CG34200, CG14036, CG8414, CG3860, Not1, mRpL18, tRNA:Thr-CGT-1-2, parvin, EMC2B, CG1640, qless, lncRNA:CR44410, tRNA:His-GTG-1-1, asRNA:CR44429, Mkp3, ab, CG1812, CG30065, alpha-Est1, Inx5, CG6044, hng2, wb, lncRNA:CR44092,
nanos, CG32221, Fam92, ftz-f1, CG14968, Dfd, tRNA:Val-CAC-2-6, aop, CheB93a, CG43954, Rpt6, Sumo, tRNA:Ala-AGC-2-8, aux, Ntf-2r, CG9331, Syx13, cype, RpL30, lncRNA:CR43651, CG5721, CG13312, CG13293, Pcd, tna,
ZnT63C, CG32182, CG11771, pre-mod(mdg4)-T, snoRNA:Me28S-U2134b, CG14693, CG14907, CG15739, Hnf4, alc, TfAP-2, mim, FRG1, CCHa2, E5, CG43229, Bub1, lds, CG12992, mys, blw, shot, CG32982, lncRNA:CR44526, FBgn0050497,
Snx17, NKCC, Cyp4e2, Diedel, CG10959, Spn31A, VAChT, Ip6k, U4-U6-60K, alphaKap4, PolI, CG30099, CG1542, lncRNA:CR44782, E2f1, stl, lncRNA:CR45054, CG2875, CG4440, CG5770, CG9815, lncRNA:CR43808, en, LpR2, Abl,
nrv2, slim, Actbeta, modSP, sktl, nAChRbeta3, CG5535, lncRNA:CR45400, CG10949, TfIIEalpha, RagC-D, pico, Arc1, Rh4, tRNA:Arg-CCT-1-2, Syb, CG12236, hry, snoRNA:SC35-a, CG3434, CG17660, strat, CG5447, Ppox, CG3609,
Root, Actn3, CdGAPr, CG33647, Argp, sprt, CG8366, CG2790, alpha-Man-Ia, mspo, ecd, mRpL1, CG5087, Sox14, CG30289, Lamp1, CG2736, tRNA:Trp-CCA-2-5, tRNA:Leu-CAG-1-5, Act5C, CG43737, lncRNA:CR45906, mus312, ND-75, CG7255,
Tsp86D, Map205, Tbh, CG9737, mEFTs, Nost, RpL17, tRNA:Ala-CGC-1-2, CG33155, ND-B18, PEK, lncRNA:CR44556, CG9752, CG42331, cact, Nup153, CG30010, CG46320, CG4476, Cpr31A, su(w[a]), lncRNA:CR43907, Gnf1, asRNA:CR44019, CG44004,
lncRNA:CR45537, mor, Sap47, CG31493, lncRNA:CR43496, tRNA:Arg-ACG-1-4, tRNA:Pro-CGG-2-1, aPKC, CG3036, lncRNA:CR40465, Gbeta13F, CG7791, Smyd4-4, tRNA:Ala-AGC-2-3, CG33111, CG6428, Xe7, comm2, snoRNA:U3:9B, PGRP-LE, GstZ2, Mcm7, Sras, CG30466, stv,
CG6294, tal-3A, CG5382, zormin, CoRest, tRNA:Val-CAC-2-4, frtz, CG15186, Alp1, CG34310, tRNA:Asn-GTT-1-1, stx, CG33721, Eip63F-1, tal-AA, tRNA:Glu-CTC-2-3, mri, JhI-26, tRNA:Arg-ACG-1-3, lncRNA:CR46208, Wnt5, boi, CG17264, SmydA-8, asRNA:CR43467,
CG15160, Fkbp59, raskol, mRpL33, asRNA:CR44431, CG43083, gpp, HSPBAP1, CG6785, Hr51, snoRNA:Psi18S-525a, Adsl, dah, CG14400, CG3500, CG33635, tRNA:Ala-AGC-2-1, Rcd-1, Svil, btz, Fem-1, CG31743, Rbfox1, CG1371, CG1896,
Set, snRNA:U6:96Ac, Drak, Fancm, CG9643, CG8298, Ncoa6, tRNA:Phe-GAA-1-3, Agpat2, tRNA:iMet-CAT-1-2, CG6983, mRpL53, Tet, whd, CG9018, Hr38, mir-303, lncRNA:CR44727, Or59a, Vsx2, IFT52, yki, Gs1, CG14424, CG10055,
CG14711, narya, asRNA:CR45481, CG14696, Prx5, Usp2, Spase22-23, Top2, twz, CG9406, CG9328, tx, mRpL22, CG14408, Srp54k, Tpst, Sbp2, dlp, Galt, Adar, CG32436, NK7.1, l(3)05822, CG30377, CycE,
Gip, ebd1, CG14414, Aplip1, Men-b, CR45716, sowah, robo1, CG9399, mab-21, Spc25, CG13204, EcR, Ptp4E, CG7881, Ant2, CG34386, pnr, lncRNA:CR43358, Den1, Eip74EF, Cul1, Edg84A, CG43759, CG31076,
ewg, Gen, asRNA:CR43257, tRNA:Glu-CTC-2-2, SLO2, Tango11, cyst, CG14561, Syx17, Dap160, esn, FBgn0040813, Btk, side-V, CG31041, snoRNA:Psi28S-2949, Rim, Usp15-31, RpS23, Dh44-R2, CG4074, Set8, CG4949, Vha55, CG31612,
CG9302, ATPsynE, CG4612, Nepl19, CG14995, Usp12-46, snoRNA:2R:9445410, lncRNA:CR45997, CG42671, Jon65Aii, TfIIA-L, Fer3, CG9902, Cep97, dpp, Osi2, CG11883, bip1, CG30089, asRNA:CR43469, snRNA:U5:38ABa, CG42500, CrebA, Dp, mir-4955,
tRNA:Cys-GCA-1-2, RpS9, bowl, CG5445, Syn1, Kdm3, Cyt-b5, Adgf-A, fwd, Map60, Fatp3, CG14321, mRpL32, Pc, LManII, lncRNA:CR43626, CG10336, CG6287, snoRNA:Psi18S-301, NHP2, CG1486, CG13326, CG14502, lncRNA:CR45245, Galphaf,
lncRNA:CR45632, Socs36E, CG4678, SNRPG, Mtap, yin, CG7029, CG46280, RpS4, snoRNA:Psi28S-2444, snoRNA:Me18S-A469, CG5681, Wnk, CG42524, krimp, wdp, betaCOP, CG7379, CG10737, lncRNA:CR46206, tRNA:Leu-AAG-1-2, CG2975, hyd, Syt12, nord,
Spn42Da, Timp, vas, Vps8, asRNA:CR45620, Nna1, daw, CG12848, 14-3-3epsilon, CG7120, eIF3f1, CG31729, CG8180, Dpm3, pAbp, Acbp3, sd, CG5790, kst, CG33144, CG3842, CG15544, RpL7, lncRNA:CR45284, CG46309,
yip2, CG5068, Mettl3, amn, CG4042, Gale, CG13748, snoRNA:U3:54Ab, heca, fbp, CG34005, fru, RtGEF, tmod, l(2)gl, CG42714, CG42268, CG30484, lncRNA:CR44974, CG4991, sut3, Cad74A, Cdc37, SLIRP1, CG18128,
CG7458, eIF4E1, baz, CG14743, Rpt6R, CG18547, CG42806, CG44325, dom, CG6094, OXA1L, slp1, CG4360, tRNA:Glu-TTC-1-6, olf413, CG3294, vn, Adf1, CG5281, grsm, a, Zip89B, CanB2, CG42658, Irc,
CG7737, ND-B22, Unc-115a, lncRNA:CR45168, Pi3K21B, NSD, CG31279, Ncc69, CG31974, hth, CG31810, ced-6, snoRNA:Me28S-A1322, vvl, Ufc1, Galphao, pk, frj, CG14160, velo, CG31278, Orct, mirr, Ir48c, lncRNA:CR46258,
CG42813, dmGlut, CG12159, Lasp, Zip48C, CG30467, MFS10, CG3764, CG8087, Sam-S, GLaz, CG13912, snoRNA:Or-CD11b, CG9801, LanB1, Bre1, CG14253, polybromo, CG2924, AP-1gamma, dj-1beta, CG32500, Uros1, RpL7-like, CG9171,
CG13192, CG1677, Rcd2, sgg, CG7747, wgn, asRNA:CR43425, PIG-Wb, CG42717, tRNA:Asn-GTT-1-8, ng4, CG18766, dmpd, Ccdc114, l(1)G0196, CG33474, Mvd, glo, Spn42Db, CG13066, dsx, RpS19a, lncRNA:CR45120, fry, CG32683,
CG31287, Cdk2, CG3520, dco, CG12123, tRNA:Ile-AAT-1-4, CG14545, CG43072, Ude, Pdcd4, Rab26, CG15404, CG8004, CanB, slow, lncRNA:CR44868, jar, Paics, CG10565, Pgant4, CG46311, stj, CG7191, Sema1b, ACXD,
CG6231, regucalcin, CG15717, Sec24CD, CG14795, CG31229, CG15715, mgl, CG6707, Hexo2, Sfp93F, pzg, Meltrin, noi, lncRNA:CR44315, sgll, CenB1A, CG34284, L2HGDH, CG5664, CG9008, Gnpat, Spred, CG42663, CG31705,
lncRNA:CR44284, lncRNA:CR43604, lncRNA:CR44945, lncRNA:marge, Septin4, CG34417, Pi3K92E, eEF5, cpa, lncRNA:CR44208, Vps13, snoRNA:M, mRpS25, Atg13, Ptp99A, CG9896, metro, fs(1)h, roh, CycC, Myo61F, CG3308, Mic26-27, Amph, IntS9,
Actn, inaE, CG11583, Tbc1d15-17, GstT4, Dh44, Bsg, CG1468, bi, lin, CG6083, CG42673, fng, CG6006, CG42833, CG13077, CG2972, mus301, Ric, flfl, p24-1, Drsl5, Argk1, ncd, CG4565,
Strica, CG42542, Cyp9c1, Tsp96F, Hsp68, kek6, DopEcR, CG32243, CG1628, Eip63E, fz4, Egfr, Cul3, CG46314, trx, Tim10, l(3)87Df, CG2909, msn, Pdk, Kcmf1, primo-1, noc, PIG-F, CG10600,
CG8046, msl-2, CG5388, CG13560, Bdbt, Lk6, CenG1A, CG30357, Vha100-2, CG7156, mlt, CG34228, uzip, CG11444, nAChRalpha7, CG17734, CG8272, osp, pum, sip1, puc, Serinc, Mes2, Rrp5, Hcs,
CG46306, Hrs, hfp, CG34308, Lint-1, Nup154, CG32365, Np, CG17002, CR14798, feo, Ace, skd, Fer2LCH, for, Pngl, Ranbp21, CG45428, pros, fat-spondin, Uba1, CG17625, mars, CG45086, lncRNA:CR45183,
GstE10, Drsl6, rols, tRNA:Thr-AGT-2-1, tRNA:Arg-CCT-1-3, pes, MESR6, CG32313, CG31140, Oatp74D, red, fusl, Ubr1, CG10098, Hel25E, Prx2, Tlk, CG5541, lncRNA:CR44299, CG16779, asRNA:CR45663, RyR, Sxl, CG13868, asRNA:CR45612,
Sirup, LBR, CG43066, gem, wapl, spirit, CG8176, gig, snRNA:LU, lncRNA:CR45531, Npc2a, Incenp, Gpat4, Acbp2, mRpL34, CG6324, lncRNA:CR44999, Crtc, tRNA:Ser-TGA-1-1, Naa15-16, Spec2, nub, lncRNA:CR44517, Mgat4a, CG4820,
Ser, CG3277, CG43736, snRNP-U1-C, lncRNA:CR43654, bru2, asRNA:CR45868, Dph4, lncRNA:CR43893, AstA, CycB3, CG18659, asRNA:CR42254, CG4615, CG5877, CG1835, lncRNA:CR46008, HDAC4, ocm, asRNA:CR45714, Tsp47F, Nrt, CG12541, 5-HT1A, CaBP1,
GCS1, EMC8-9, Sc2, Proc-R, Nsf2, H, Grl65a, lncRNA:CR45297, mir-2501, CG5697, mnb, salm, RpL13, Vps33B, mt:srRNA, Tbc1d8-9, RpL8, Slh, numb, NFAT, GstE8, CG12395, lncRNA:CR44256, snoRNA:Psi28S-1180, gcm2,
Dlg5, PDCD-5, Rnp4F, tRNA:Val-AAC-2-1, ArfGAP3, lncRNA:CR45668, muskelin, Rabex-5, pre-mod(mdg4)-P, CG10338, PolZ1, Cypl, IP3K1, Fs, CG3337, asRNA:CR43243, RpS28a, CG14829, CG8547, Cftr, CtsL1, CG8520, lncRNA:CR43650, CG13096, Tapdelta,
Trs23, cv-c, CG10602, Mpc1, mip120, lncRNA:CR44763, CG13891, fog, CG11655, pre-mod(mdg4)-AA, Es2, CG3808, Lar, CCDC53, CG32767, RpL18A, CG33914, RpS28b, psq, HLH4C, tei, lab, lncRNA:CR44619, HDAC6, CG32486,
tRNA:Gln-TTG-1-2, Uhg1, tRNA:Lys-TTT-2-3, CG11815, lncRNA:CR46265, Gdap2, LeuRS-m, SCaMC, Pomp, sina, Syn2, igl, dbr, CG42554, Nup58, Sfmbt, CCT4, tRNA:His-GTG-2-1Psi, raw, CG42613, Gga, Ptpmeg2, bbc, RecQ5, tRNA:Gly-GCC-1-10,
Nep1, CG5274, CG9609, eIF4A, neb, mir-4957, CG10731, Syngr, sncRNA:CR43701, CG3847, Ogg1, kermit, east, Jra, pasi2, Orc4, ssp2, CG8785, Irk3, nmo, stil, atl, lilli, T48, CCKLR-17D3,
CG3918, erm, rpr, BubR1, spoon, glob1, CG5065, CG7745, Pkc53E, CG31777, Fkbp39, ArgRS-m, Dref, fliI, CG44000, CG9839, Prosap, Cyp311a1, Traf4, PolA1, tay, CG31381, lncRNA:CR45568, wts, LysRS,
sip2, CG31036, CG14292, tRNA:Ser-TGA-2-1, Polr2I, Abp1, mir-4981, jing, Tsp5D, CG32533, CG42516, Dronc, lncRNA:CR44740, Dscam1, tRNA:Lys-CTT-1-12, CG1607, Ugt36A1, Vrp1, lncRNA:CR44206, snoRNA:Me28S-C2645a, Pvf2, Inx2, Dg, CG15414, nwk,
snoRNA:Psi28S-1153, lncRNA:CR44966, chas, grh, mts, Vha100-4, shtd, JMJD7, trr, FBgn0267727, Irk1, Ogdh, eIF4H1, CG15747, CG17834, Usp7, msl-1, Fkbp14, Ppn, Syx7, CG31021, CG10348, tRNA:Leu-CAG-1-4, Pp2B-14D, Idi,
lncRNA:CR46212, CG1943, Rho1, CG43074, asRNA:CR45131, CG5946, CG17105, Polr1B, CG12104, larp, CG42680, lncRNA:CR44281, CG32645, E23, CG6340, CG10184, rn, Tgs1, bon, CG7906, tRNA:Glu-TTC-1-4, lncRNA:CR45277, Pglym78, CG30369, asRNA:CR45951,
conv, CD98hc, Faa, CG6051, sncRNA:128, CG43078, Osbp, subdued, cnn, CG9547, lectin-24Db, CG43163, Liprin-alpha, CG43897, IM18, lncRNA:CR44498, CG32017, CG6933, PAN3, wol, mbl, Hrb87F, pre-mod(mdg4)-J, RhoU, CG10126,
Gclm, CG16700, CG31650, Pits, Top1, FBgn0260388, dmrt93B, CG14609, trbd, pdm2, RpL26, CG10165, kek2, CG7453, Oda, CG3356, CG42512, qin, FBgn0086081, tRNA:Asp-GTC-1-6, Mocs1, tRNA:Gln-CTG-2-5, Paip2, RapGAP1, Sulf1,
ND-B17, Ugt302C1, Syx1A, if, dpr6, mtsh, lncRNA:CR32368, CG2124, Mst84Dd, Lmpt, tws, snoRNA:U49:66Db, asRNA:CR45778, asRNA:CR45135, NT5E-2, CG42538, lncRNA:CR45566, rempA, dib, lncRNA:CR45363, Galk, msi, Eip78C, GstD9, GstD1,
Hsdl2, tRNA:Ser-CGA-1-2, fiz, cu, CG10939, CG5986, CG15082, klar, CG30103, HtrA2, snoRNA:hts-a, CG5823, Trs31, CG6966, mRpS11, COX5A, CG8086, Dmtn, lncRNA:CR43287, CG13284, mRpL4, Dhpr, caps, Dhit, CG8468,
sli, slo, Cortactin, Spag1, cmet, Anp, Gsc, Tm2, CG43167, gukh, cac, nej, AstC, ergic53, CG10631, shd, CG3631, Cyp4d14, Tom, MEP-1, CG15517, PGRP-SC1b, crm, CG30159, eRF3,
CG34002, Coq2, CR10102, Panx, tRNA:Trp-CCA-2-3, Ugt303B2, CG8838, CRMP, CG17928, Trf2, TfIIFbeta, FBgn0266526, CG7582, snoRNA:SC35-b, Lnpk, FANCI, tRNA:Leu-CAA-2-1, fus, ND-B8, CG11790, Slc45-1, CG11413, CG7985, Tdrd3, klg,
LPCAT, CG32425, CG5726, mRpS6, CG8197, nopo, FBgn0036125, Mulk, l(2)k01209, CG2246, CR43158, Stoml2, fz2, CG14050, Tis11, EMC5, Roe1, snoRNA:Psi18S-920, asRNA:CR45132, CG3223, CG34136, S6k, CG14135, RhoGEF3, Agpat4,
brat, Glyat, lncRNA:CR32582, Sclp, otk2, CG10543, GstE2, Scsalpha2, Ids, Rtf1, CG4714, CtBP, CG5399, Con, slv, lap, Rrp42, RpS25, CG33639, emp, drl, Gbp2, Cirl, retn, RIOK2,
CG32452, Pcf11, Mrm2, rg, Idgf6, CG11334, Spn77Bb, solo, Agpat3, pall, Plekhm1, Gli, mib1, CG8112, lncRNA:CR45595, tRNA:Phe-GAA-1-6, Eo, r-l, kraken, SP1029, tRNA:Asp-GTC-1-5, CG13216, Pgant5, asRNA:CR46082, CycT,
lncRNA:CR44178, CG6271, ppk29, CG5767, CG8500, CG13248, CG7720, CG14657, CG34283, Ripalpha, crol, JIL-1, CG11964, CG31673, dup, sog, RpL9, ash1, CG9932, Xport-B, MtnB, lncRNA:CR46095, mRpL30, tRNA:Met-CAT-2-1, Pym,
unc-5, Prosbeta1, CG13252, CG6878, beta-PheRS, Amt, tRNA:Asp-GTC-2-1, verm, stc, drm, CG6693, NaCP60E, Tret1-1, Nf-YC, CG34260, Tsp, Pgk, drongo, asRNA:CR45969, ttv, nAChRalpha3, CG8034, Uck, CG32196, lncRNA:CR43892,
TAF1C-like, CG4927, Kah, Pgd, FBgn0034496, inaF-C, Rab32, Piezo, lncRNA:CR44530, CG11594, Hsp22, CG32264, lncRNA:CR45215, ema, Yod1, Cks30A, oc, beta4GalT7, FBgn0086031, brk, by, CG32795, PDZ-GEF, tRNA:Gly-GCC-1-13, l(1)G0320,
CG31759, asRNA:CR45108, GCS2alpha, boca, CG6277, pyr, disco-r, CG13605, eIF3a, CG5715, CG12991, CG1998, fok, Pde9, B-H2, Alh, Oatp33Ea, asRNA:CR45009, sob, put, ea, CG8191, CG10257, crq, FBgn0037417,
FBgn0039959, CG10433, Cyp6a17, CG33523, CR45033, kuk, Spp, CG15107, CG3777, CG4676, CG42709, Boot, Spt7, kcc, blow, Invadolysin, IP3K2, Sec31, usp, Npc2b, hwt, lncRNA:CR42657, Sox21a, CG1927, bdg,
gish, Vav, wrm1, CG14483, CG2082, pre-mod(mdg4)-O, CG13177, glob3, lncRNA:CR43837, eIF4G2, Semp1, cv-2, ct, RpS8, lncRNA:CR42746, cutlet, AspRS, pot, CG11882, cno, FBgn0003328, Pka-R2, Naa40, phtf, nmdyn-D6,
pea, wac, Alp6, tRNA:Lys-CTT-1-11, CG17249, Prp3, heph, mir-1001, grk, CG14879, Eip93F, CG31145, RpL27, CG3104, CG18809, CG8306, chrb, Optix, CG11906, CG10209, CG8908, CG11854, CG5835, Xbp1, Fhos,
geko, LysS, CG30389, IRSp53, CG11099, mir-279, RpL27A, Ilk, CHKov1, Ten-a, arr, Pat1, CG2852, Acsl, Spn42Dc, CG11811, sp3, Mical, asRNA:CR44381, CG18135, mir-9377, tRNA:Cys-GCA-1-1, hebe, mtSSB, CG3558,
Rs1, CG5611, FBgn0036660, Spt-I, tRNA:Asn-GTT-1-7, CG33626, tRNA:Asn-GTT-1-5, tRNA:Gly-GCC-1-3, bves, Rift, tRNA:Pro-AGG-1-4, Tsp42Ej, mRpL9, lncRNA:CR46073, CG14877, lobo, Ankle2, tRNA:Pro-AGG-1-3, CG33223, CG12768, Best2, Dab, upd3, LanB2, CG34033,
Sfp24C1, CG32235, Lnk, dpr13, bru3, Magi, CG32647, CG7544, Khc-73, snoRNA:Me28S-G3081a, CG7065, CG3638, CG8839, snoRNA:Me28S-A982a, sals, asf1, CG12343, lncRNA:CR43835, ps, SMC1, CG8814, ptc, svr, mir-4980, Spindly,
CG8066, CG7509, lncRNA:CR46257, Tep1, CG3698, tRNA:Pro-CGG-2-3, Mec2, CG10512, Ent2, Dll, CG3894, His2Av, ec, Dd, CG13654, Mgat2, lbe, RhoL, CG9986, Baldspot, Cyp12b2, CG31211, hts, Ak6, Jon44E,
Manf, Hsp67Bc, RpS14a, stai, Rbp9, snoRNA:2R:9445205, CG6236, CG34015, lncRNA:CR44127, pigs, mio, DptA, FBgn0026370, lncRNA:CR44218, RpL32, e(r), CG6040, Delta, Tsp42Ef, Pus7, CG14322, CG17544, Cln3, CG10038, CG32409,
vari, CG33096, c11.1, tRNA:Asn-GTT-1-3, RpL22, X11L, CG13895, lncRNA:CR44842, CG7275, CG31141, CG6550, Pdp1, CG15097, Ocrl, Cka, melt, lncRNA:CR45939, dod, Trmt6, FBgn0262511, Gem2, crc, Fnta, side-II, trol,
ken, Nopp140, CG6479, Nedd8, SNF4Agamma, Sec61gamma, Ald1, smash, Rab14, Acyp, CG43348, GEFmeso, Cyp6a16, Cyp318a1, Shmt, Pur-alpha, mir-282, promL, snRNA:U1:82Eb, Megf8, MP1, tRNA:Leu-TAG-1-1, rumi, ham, lncRNA:CR45564,
eyg, cn, FBgn0025683, CG44286, Arf6, Nhe3, Sobp, lncRNA:CR45217, CG9988, Rop, tRNA:Trp-CCA-2-2, pyd, Nepl8, inc, RpLP0-like, CG2930, CG9663, fipi, RpLP2, lncRNA:CR46009, ImpL2, Nup205, lqf, PolrMT, CG7011,
ERp60, lncRNA:CR45717, CG31809, Atg16, Graf, CG43102, snoRNA:Psi28S-3342, THADA, lncRNA:CR44895, Cdc42, tRNA:Val-TAC-1-1, Sap30, lncRNA:CR34024, GNBP-like3, CG33775, lncRNA:CR45973, CG10171, slgA, Su(z)2, Wdr24, alpha-Est9, CG30022, CG34457, CG3662, Hecw,
kek5, Chc, Ac76E, tRNA:Tyr-GTA-1-7, Pfk, ome, Mtpalpha, CG1663, CG14355, IntS6, Pfas, ihog, Ugt50B3, CG2225, CG4622, CG9630, CG15279, pre-mod(mdg4)-G, CG13117, CG11356, BicD, RpL37-1, CG7966, pan, NetA,
Sp7, CG46321, Dlip3, RpL13A, ena, asRNA:CR43875, asRNA:CR44969, RpL11, Trissin, CG13002, rump, CycG, rgn, CG32485, snRNA:U1:95Ca, Cad87A, CG9945, ph-d, Ire1, lncRNA:CR46006, Dhx15, Tre1, FBgn0267912, Drsl4, Prp8,
Nt5b, CG42496, Alg2, MCPH1, FBgn0022772, CG14903, tRNA:Thr-CGT-1-3, CG8036, CG7694, CG14947, gkt, CG12851, CG10254, lncRNA:CR45609, Asph, CG9135, H15, ScsbetaG, tRNA:Ile-TAT-1-1, Ak3, sdk, mRpS23, lncRNA:CR45540, Unr, CG12698,
Sce, REPTOR, nuf, CG11601, okr, CG3739, rdgBbeta, Tmem43, Oat, Cyp9f3, CG4293, rudhira, Ipk2, mthl10, ush, mei-P26, dx, CG15611, RpS18, bsf, CG3732, dmt, asRNA:CR46005, DIP-eta, alph,
Trmt112, CG15211, tRNA:Pro-CGG-1-1, Syp, lncRNA:CR44715, Cyp6a9, CG12054, Reph, Srp19, CG32071, mir-982, H2.0, dpr1, Alms1a, Sf3a1, HDAC1, Atpalpha, Bx, FBgn0263740, DUBAI, Scgalpha, CG4291, snoRNA:Me28S-C2645c, asRNA:CR44989, sta,
asRNA:CR44293, FBgn0261381, Eglp1, Ldh, cana, nclb, Acbp1, eas, CG3529, hec, C1GalTA, CG6656, CG11367, Gycbeta100B, CG43295, Sem1, Cdc2rk, dachs, CG1074, Fkbp12, lncRNA:CR45530, bou, Ets21C, CG34376, nkd,
phu, fal, mrva, CG9921, CG13707, Glys, CG5292, PKD, Cmpk, CG3301, CG10660, P5cr-2, ZnT41F, lncRNA:CR43493, Set2, OtopLc, lncRNA:CR45438, Rox8, mwh, ctrip, CG5180, AMPKalpha, CG42238, CG45061, otk
